regulation of G1/S transition of mitotic cell cycle
Sus scrofa, Gene Ontology annotations

Any signaling pathway that modulates the activity of a cell cycle cyclin-dependent protein kinase to modulate the switch from G1 phase to S phase of the mitotic cell cycle.

Identifier: GO:2000045
Parent terms: is a regulation of mitotic cell cycle phase transition; is a regulation of cell cycle G1/S phase transition
Regulates: regulates G1/S transition of mitotic cell cycle
Child terms with annotated genes: positive regulation of G1/S transition of mitotic cell cycle (25); negative regulation of G1/S transition of mitotic cell cycle (25)
Aspect: biological process
Evidence codes: IBA biological aspect of ancestor; IEA electronic annotation

Genes annotated directly (3):
- CDKN1A (cyclin dependent kinase inhibitor 1A): involved in, IBA; IEA
- CDKN2A (cyclin dependent kinase inhibitor 2A): involved in, IBA; IEA
- CDKN2C (cyclin dependent kinase inhibitor 2C): involved in, IBA; IEA

Genes annotated directly: involved in, IEA (10):
CCNH, APPL2, KIF14, TM4SF5, AMBRA1, PPP2CA, CDK7, INO80, PTPN6, CDKN2D

Genes annotated directly: involved in, IBA (4):
PSME3, PSME1, PSME2, PLK5

Further genes annotated to more specific terms (48):
ADAM17 ADAMTS1 AIF1 APC BRD7 CCL2 CCND1 CCND2 CCND3 CCNE1 CCNE2 CDC73 CDK2AP2 CDKN1C CPAP DACT1 DCUN1D3 DDX3X E2F7 EIF4G1 FBXO31 FGF10 GPNMB INHBA KANK2
KMT2E LOC110259300 LSM10 LSM11 MBLAC1 MTBP MYO16 PLK3 PRKDC RB1 RBL1 RBL2 RFWD3 RGCC RPS27L RPTOR RRM1 SASS6 SDE2 STIL STOX1 TFDP1 WAC
